# TG(18:2(9Z,12Z)/18:3(9Z,12Z,15Z)/18:3(6Z,9Z,12Z))

Organism: Homo sapiens
Source: Harmonizome dataset HMDB Metabolites of Enzymes
Set type: metabolite
Association: protein-metabolite associations by manual literature curation
Measurement: association by literature curation

Genes (34):
- PNLIPRP2 (pancreatic lipase related protein 2 (gene/pseudogene))
- CETP (cholesteryl ester transfer protein)
- APOA4 (apolipoprotein A4)
- MGLL (monoglyceride lipase)
- P4HB (prolyl 4-hydroxylase subunit beta)
- LIPF (lipase F, gastric type)
- PNLIPRP1 (pancreatic lipase related protein 1)
- LIPC (lipase C, hepatic type)
- SLC27A1 (solute carrier family 27 member 1)
- PNPLA3 (patatin like domain 3, 1-acylglycerol-3-phosphate O-acyltransferase)
- LIPE (lipase E, hormone sensitive type)
- DGAT1 (diacylglycerol O-acyltransferase 1)
- CEL (carboxyl ester lipase)
- CPT2 (carnitine palmitoyltransferase 2)
- CES1 (carboxylesterase 1)
- MOGAT3 (monoacylglycerol O-acyltransferase 3)
- APOA5 (apolipoprotein A5)
- APOA1 (apolipoprotein A1)
- PNLIP (pancreatic lipase)
- PLB1 (phospholipase B1)
- MOGAT1 (monoacylglycerol O-acyltransferase 1)
- LIPG (lipase G, endothelial type)
- APOE (apolipoprotein E)
- DGAT2 (diacylglycerol O-acyltransferase 2)
- MTTP (microsomal triglyceride transfer protein)
- APOC3 (apolipoprotein C3)
- CPT1B (carnitine palmitoyltransferase 1B)
- CD36 (CD36 molecule (CD36 blood group))
- CPT1A (carnitine palmitoyltransferase 1A)
- APOB (apolipoprotein B)
- LPL (lipoprotein lipase)
- MOGAT2 (monoacylglycerol O-acyltransferase 2)
- LIPA (lipase A, lysosomal acid type)
- PNPLA4 (patatin like domain 4, phospholipase and triacylglycerol lipase)

Link: http://www.hmdb.ca/metabolites/HMDB52742
